bicarbonate transport (GO:0015701)
Caenorhabditis elegans, WormEnrichr library Coexpression Predicted GO Biological Process 2018

Set type: genes predicted for the term from their co-expression with genes already linked to it

Genes (190):
aat-5, abt-2, abts-3, ace-2, acy-3, amt-3, avr-14, avr-15, B0303.11, bar-1, C01C4.3, C04E12.4, C37C3.12, C38C3.4, cab-1, cal-2, cal-4, camt-1, catp-7, ccch-1, cdka-1, ceh-18, cex-2, cka-2, ckk-1,
ckr-2, clip-1, clp-4, cmk-1, cpna-1, cpna-5, cpz-2, cyp-33C7, daf-37, dcar-1, dlk-1, dop-1, dop-2, dop-3, dop-5, egl-10, egl-15, egl-19, egl-47, egl-8, exc-5, F10E7.9, F13D11.3, F21D12.3, F26A3.4,
F54C9.7, fbl-1, fbxl-1, flp-11, flp-13, flp-18, flp-21, flp-22, flp-3, flp-7, flp-9, gap-1, gar-2, gbb-1, gbb-2, gcy-15, gcy-28, gnrr-4, gpa-14, gpa-2, gpa-3, gpa-7, gpcp-1, grk-2, gtl-1,
hif-1, hlh-11, ida-1, ist-1, jnk-1, jph-1, jun-1, K09E9.4, kcc-2, kcnl-2, kin-1, kin-2, kin-29, klf-1, klu-2, lfe-2, lgc-30, lgc-39, lgc-41, lgc-50, lgc-56, lgc-57, lin-14, lin-18, lin-2,
lite-1, marc-5, mdl-1, mef-2, mgl-2, mgl-3, mod-5, mrp-1, nac-3, nca-2, ncr-1, ncx-4, nep-2, nhx-4, nlp-1, nlp-14, nlp-7, npr-27, npr-28, npr-3, odr-10, olrn-1, pbo-5, pde-1, pde-4,
pde-6, pdfr-1, pept-3, pgp-10, pgp-11, plc-1, prk-1, ptl-1, pxl-1, qui-1, R07E3.1, ras-1, rbf-1, saeg-1, sbt-1, scd-2, slc-36.5, slo-2, sma-10, sma-4, snf-3, snt-3, snt-4, snt-5, sod-4,
sta-2, swt-1, syx-2, tag-243, tat-2, tax-6, tig-2, tmc-1, tni-4, tom-1, tpa-1, trk-1, twk-17, twk-7, twk-8, tyra-3, unc-10, unc-103, unc-104, unc-13, unc-14, unc-2, unc-36, unc-43, unc-49,
unc-58, unc-64, unc-7, unc-77, unc-79, unc-80, unc-82, unc-9, vamp-8, vhp-1, Y43C5A.3, Y4C6B.2, Y70G10A.3, Y92H12A.2, ZC190.4
